# NCOA1 (nuclear receptor coactivator 1)

Organism: Homo sapiens
Source: ChEA3 tissue library, liver
Content: genes co-expressed with the factor in samples of this tissue

Co-expressed genes (300):
PTPN4, SLFN12L, IKZF1, RESF1, CELF2, RP11-705C15.2, PDS5B, DOCK8, KDM5A, PARP8, PTPN7, INPP5D, APC, SYK, MYLIP, ERBIN, NPAT, USP28, PTPN22, IPCEF1, AC013264.1, RCSD1, CCDC69, PRKCQ, DOCK2,
ARHGAP25, CD96, ZNF148, RAB39B, ATAD2B, IL16, RCBTB2, SLAMF6, ATM, PTPRC, LAX1, ARHGAP15, PRKCB, RASGRP1, DENND4C, ZNF227, ALOX5AP, LCP1, AGTPBP1, TRAPPC10, TRGV10, INPP4A, SYNRG, GPR174, AOAH,
PBRM1, STK17B, FYN, CCND3, USP33, PLCL2, PRKCH, LYST, CYTIP, VCPIP1, TRAT1, LNPEP, TRAF3IP3, KLRD1, PTP4A2, RP11-354B3.1, TIGIT, APOBEC3G, ANKRD44, PIAS1, RASA2, TXK, FCMR, NLRC3, RP11-452D12.1,
MIS18BP1, PPP1R12A, CYRIA, PDCD4, SYTL3, KLRF1, PDE7A, RHOH, RASSF5, GAB3, MCTP2, SASH3, RP11-293A21.2, PVRIG, GNG2, LAT2, NCR1, TOMM20P2, TRIM33, CCDC66, STK10, ITK, RP11-182I10.2, RP4-742C19.12, ARHGEF3,
KLRK1, PIK3CG, PTGDR, MSL2, EPS15, EOMES, RP11-430L17.1, ACAP1, DENND2D, CD53, GALC, SACM1L, KLRC1, NCKAP1L, YPEL1, NEMF, IL2RB, ATP8A1, ARHGAP9, BCORP1, CYSLTR2, TRGV9, CCL3, POC5, CD244,
TRGC1, TRGV8, CHD9, UBASH3A, SLA, WAPL, S100PBP, CD160, TRGV7, IKZF3, RP11-277P12.6, ARF6, ATP11B, CAB39, LINS1, RAPGEF6, IL12RB2, TMIGD2, KLRG1, CXCR6, TRGC2, TRBJ1-5, ELF1, TRBC1, KLRB1,
TNFSF8, TOGARAM1, TOX, SH2D1B, STK4, GIMAP6, SETD2, ZNF85, GNPTAB, COLQ, CLASP1, NCOR1, RP11-402J7.2, DUSP1, GPR65, ARAP2, ARMC8, GPR171, RASAL3, KIAA0586, RAC2, STAG1, LCK, STIM2, KDM4C,
ITSN2, KIR2DL4, MATK, MLC1, PHF3, TMEM71, PIK3R5, P2RY14, GPR18, FGD3, SEPTIN1, TRGJP1, APBA2, ARHGAP30, RP11-271C24.3, MBNL1, RP11-665C16.1, ADCY7, TRGJP2, DOCK10, CCL4, CD3E, CD38, PIK3IP1, PIK3CD,
RP11-23J18.1, STAT4, FOS, GZMA, PYHIN1, CD247, WDR7, FCRL3, CYRIB, PTPRCAP, SP4, PTGER4, GIMAP7, SUPT20H, ST8SIA4, SIDT1, BIN2, LYN, GZMOP, RP11-673E1.3, LAPTM5, AC004824.1, AC004824.2, XRN1, CXCR4,
RUNX3, FANCM, CRACR2A, SNX20, JAK1, RP11-167N4.4, TMEM229B, LCP2, NCR3, SAMD3, RP11-1094M14.7, LY9, CREBRF, MAPK14, JAK2, STAP1, CTCF, CDK5R1, DOCK11, TRBJ1-1, GZMK, TSC22D3, ATF7IP, DEF6, YWHAQP6,
MAPK1, THEMIS2, TMC8, WIPF1, ITGAL, SENP6, PSTPIP1, CLASP2, TRBJ1-4, P2RX5, RO60, IL18R1, RP11-1252D15.1, SETX, ITPRIPL1, ACAP2, TRBJ1-3, EMB, KLRC3, CD2, NAA16, ZFP36L2, ANXA2R, STK17A, PTK2B,
FCRL6, DOK2, TBC1D31, MORC3, TKTL1, DDHD1, KIR3DP1, KIDINS220, RC3H1, SIGLEC17P, TENT2, PIM2, KLHL28, DUSP2, ZNF45, LPXN, TRBJ2-1, THUMPD1, HCST, ZDHHC20P1, STRN, ZNF430, RP11-452K12.6, GVINP1, GNGT2
